# mmu-miR-337-3p

Organism: Mus musculus
Source: RegNetwork

Targets (209):
Psme3ip1, Pan3, Zfp831, Slc8a1, Rhox2e, Col11a2, Adgrl3, Bean1, Cdh20, Map2k3, Kxd1, Ei24, Gatad2a, Alg9, Ptgs1, Tnfsf4, Xpnpep1, Ppp2r5c, Fbn2, AF529169, Tmem86a, Ndor1, Smr3a, Usp5, Prlr,
Scn10a, Cd69, Atg2b, Vps4a, Cdk17, Atg4c, Myo18a, 1700102P08Rik, Zbtb43, Scarb2, Ntpcr, Kctd9, Usp47, Uba7, Hk2, Tmem35a, Eed, Nr2f1, Reps2, Arsj, Sdr42e1, C1qtnf12, Cask, Mtmr4, Arhgef10l,
Gem, Tnrc6a, Mtfr1, Arid1b, Itsn1, Tgfbi, St8sia2, Rnf220, Slc9b1, Tssk2, Krt36, Nedd9, Ric3, Mon2, Ptprt, Camsap3, Slc35d3, Rybp, Igsf9, Tef, Tceanc2, Slc12a4, Lrp2, Rem2, Fam241b,
Zmynd11, Nav2, Hdac6, Npr3, Oaz1, Pir, Snx13, Nxf1, Tex261, Dexi, Tmem215, Matcap1, Inava, Cdh17, Stk36, Arrb1, Syne2, B3gat3, Actg1, Lyve1, Aldoa, Suco, Rnf19a, Fgfrl1, Chrd,
Wfdc13, Srrm2, Ypel2, Tnfsf11, Jak2, Lims1, Wdr6, Prima1, Slc6a4, Slc30a8, Bpifa1, Hdac2, Vip, Golt1a, Kcnb1, Msh6, Ttc14, Hspa5, Igf1, Eif4e, Zfp428, Uba2, Slc37a3, Rgl1, Chd3,
Pcgf5, A830073O21Rik, Tnf, Ap5z1, Zfp280d, Ip6k2, B530045E10Rik, Stat5a, Trim11, Stat3, Map6, Dedd, Fam117a, Cwf19l1, Gzmb, Hspa12a, Brwd1, Otub1, Mthfr, Ina, Rsbn1l, Pik3cd, Mal, Clip1, Smr2,
Riox1, Abl2, St7l, Klf3, Slc35a2, Acin1, Plcl2, Golm2, Gtf2e2, Hspb8, Pef1, Esyt1, Dctn2, Spr, Cep192, Ptp4a3, Trim66, Ephb3, Chd4, Arc, Vta1, Cdx4, Usf3, Hnrnph2, Mapk10,
Tmem116, Niban1, Mal2, Il17rd, Tmem178, Klb, Klhl14, Ube2e1, Catsper4, Eif6, Slc33a1, Jade1, Akt3, Slc26a6, Grm3, Nr2f2, Api5, Top1, Shroom1, Gstcd, Rbm20, Slc4a11, Klhdc3, Ntaq1, Steap3,
Slc39a14, Gba2, Zbtb9, Snta1, Gm773, Oosp1, Chrdl1, Acox1, Eea1
